# hair follicle cell proliferation

Organism: Canis lupus familiaris
Source: Gene Ontology annotations
Aspect: biological process
Evidence codes: IEA electronic annotation

The multiplication or reproduction of hair follicle cells, resulting in the expansion of a cell population.

Genes annotated directly (2):
- DLX3 (distal-less homeobox 3): involved in, IEA
- RHBDF2 (rhomboid 5 homolog 2): involved in, IEA

Identifier: GO:0071335
Parent terms: is a cell population proliferation
